Organism: Homo sapiens
Source: GenCC gene-disease validity submissions

Genes (1):
- CALM1 (calmodulin 1): strong (autosomal dominant, Ambry Genetics); definitive (autosomal dominant, G2P) PMID:23388215 PMID:26969752

Disease: long QT syndrome 14
Identifier: MONDO:0014548
